GO term: smooth muscle relaxation of the bladder outlet
Species: Sus scrofa
Database: Gene Ontology annotations
Description: A process in which the extent of smooth muscle contraction is reduced in the bladder outlet that contributes to the expulsion of urine from the body.
Identifier: GO:0060085
Synonyms: synaptic transmission involved in urination
Parent terms: is a relaxation of smooth muscle; is a negative regulation of smooth muscle contraction; part of micturition
Aspect: biological process
Evidence codes: IMP mutant phenotype

Genes annotated directly (2):
- BDKRB1 (bradykinin receptor B1): involved in, IMP (occurs in urinary bladder urothelium) PMID:23846981
- PGR (progesterone receptor): involved in, IMP (has input progesterone) PMID:24296318
